microRNA set: WRB
Species: Homo sapiens
Database: miEAA, NPInter mature

microRNAs (79):
- hsa-miR-3131
- hsa-miR-552-3p
- hsa-miR-499a-3p
- hsa-miR-198
- hsa-miR-4325
- hsa-miR-551b-3p
- hsa-miR-212-5p
- hsa-miR-598-3p
- hsa-miR-142-3p
- hsa-miR-421
- hsa-miR-1270
- hsa-miR-942-5p
- hsa-miR-613
- hsa-miR-378i
- hsa-miR-200a-3p
- hsa-miR-125b-2-3p
- hsa-miR-2114-3p
- hsa-miR-7-1-3p
- hsa-miR-548l
- hsa-miR-1237-3p
- hsa-miR-548c-3p
- hsa-miR-378e
- hsa-miR-361-3p
- hsa-miR-943
- hsa-miR-23b-3p
- hsa-miR-422a
- hsa-miR-504-5p
- hsa-miR-548p
- hsa-miR-96-3p
- hsa-miR-378f
- hsa-miR-572
- hsa-miR-23a-3p
- hsa-miR-1305
- hsa-miR-505-3p
- hsa-miR-620
- hsa-miR-378c
- hsa-miR-542-3p
- hsa-miR-543
- hsa-miR-151b
- hsa-miR-378h
- hsa-miR-124-3p
- hsa-miR-4308
- hsa-miR-655-3p
- hsa-miR-611
- hsa-miR-1910-5p
- hsa-miR-1271-5p
- hsa-miR-495-3p
- hsa-miR-589-3p
- hsa-miR-548o-3p
- hsa-miR-1184
- hsa-miR-1976
- hsa-miR-23c
- hsa-miR-184
- hsa-miR-4272
- hsa-miR-452-3p
- hsa-miR-130a-3p
- hsa-miR-642a-5p
- hsa-miR-26a-2-3p
- hsa-miR-378d
- hsa-miR-876-3p
- hsa-miR-378b
- hsa-miR-141-3p
- hsa-miR-16-2-3p
- hsa-miR-1537-3p
- hsa-miR-26b-3p
- hsa-miR-1297
- hsa-miR-4318
- hsa-miR-3126-3p
- hsa-miR-630
- hsa-miR-3065-3p
- hsa-miR-195-3p
- hsa-miR-3128
- hsa-miR-105-3p
- hsa-miR-378a-3p
- hsa-miR-221-3p
- hsa-miR-151a-3p
- hsa-miR-425-5p
- hsa-miR-378a-5p
- hsa-miR-7-2-3p
